# hsa-miR-4713-5p

Organism: Homo sapiens
Source: DIANA-TarBase v9

Targets supported by HITS-CLIP (158):
FBXO9 CNOT11 ADD1 HECTD1 HOMER1 TACSTD2 ENSG00000285625 TRPM7 TFAP2C NUP188 SLC19A2 PABPC4L EIF4A3 SP1 RARS1 MATR3 APPL2 JADE2 ATXN2L CHD1 INTS1 RPA1 THBS1 TNPO1 SYNE2
OGT NPTN ZNF703 RPS6KL1 MGMT EIF4B RALGAPB SKIL ERMAP INPP5K YLPM1 ATN1 SMNDC1 MRPL36 PFKL SRSF9 PTP4A1 FEN1 UBL5 BTBD10 PRIM1 ARF6 MRPS9 ERMP1 NME1-NME2
NIPSNAP2 PROM2 WNK1 XPO7 ELF3 ZNF609 LSM8 SRF EIF3F FLAD1 USP12 DYNLL2 TRIB1 PGP PPT2 CEBPA IGFBP2 EIF5A MARCHF7 DPM1 MED13L WDFY3 TACC2 ATXN1 HEATR1
KIAA2013 EZR RPS6KB1 LSM14A PTPA PRPF40A SRRM1 YME1L1 DYNLT3 CSNK2A1 ICA1 PKM TELO2 SHC1 LAP3 DERL1 UGGT1 SRPRA LOC128125822 PHF20L1 PMPCB SPTBN1 SMAD7 CSNK1G1 CD2BP2
B4GALNT1 CSDE1 ARHGAP35 YWHAB HNRNPA2B1 RPLP0 SCD KMT2E ITSN2 ACBD3 POM121C TIMMDC1 LTN1 INPP5A CELF1 PABIR2 TSPAN17 PIK3R1 ETNK2 GNB2 ATP2A2 CCDC47 VMP1 ADNP PAXIP1
RBL1 KCTD3 NME1 SH2B1 SEC23A SEPTIN9 GSTZ1 FOXO3 PDZD7 SELENOT DHX9 DDR1 B3GALNT2 TOP3A MBTD1 MACF1 PLEC VTI1A PABPC1 CEMIP2 NHERF1 ADIPOR2 GNAI2 CELSR2 CHD3
SPATA2 PFKP GPER1 TET3 TENT4A NDUFA12 MAT2A ZNF507

Targets supported by HITS-CLIP, qCLASH (1):
H1-0

Targets supported by qCLASH (3):
- TM4SF18 (transmembrane 4 L six family member 18)
- ZNF354B (zinc finger protein 354B)
- LIN7C (lin-7 cell polarity scaffold C)
